Organism: Homo sapiens
Source: KEA3, Cheng.PPI library
Content: binding partners compiled by Cheng and colleagues

Interacting proteins (81):
ACTG1, ANXA1, BIRC2, BIRC3, CA11, CAD, CASP10, CASP8, CCDC50, CDC42BPB, CFLAR, CLIP3, CRADD, CSNK1A1, DNAJA1, EGFR, FADD, FAS, FGFR2, HSP90AA1, HSP90AB1, HSPA1L, HSPA5, HSPA8, HSPA9,
IKBKB, IKBKG, ITCH, KHDRBS1, KRT17, MAP3K14, MAP3K3, MAP3K7, MAP3K8, NFKB1, NOD2, NUMBL, OPTN, PELI1, PIDD1, PTK2, RBCK1, RCN2, RIPK2, RIPK3, RNF11, RNF216, RPL23, SCN9A, SLC25A5,
SQSTM1, SUMO1, TAB2, TAX1BP1, TICAM1, TIMM50, TLR3, TNF, TNFAIP3, TNFRSF10A, TNFRSF10B, TNFRSF1A, TNFRSF25, TRADD, TRAF1, TRAF2, TRAF3, TRAF5, TRIM38, TRPC4AP, TUBA3C, TUBB, TUBB4A, UBE2N, UBE2V1,
USP2, USP21, USP4, XIAP, ZBP1, ZFAND5

Kinase: RIPK1 (receptor interacting serine/threonine kinase 1)
